Phenotype: endodermal digestive tract morphogenesis
Species: Danio rerio
Database: ZFIN single-gene phenotypes, by affected structure or process
Description: The process in which the anatomical structures of the endodermal digestive tract are generated and organized. The endodermal digestive tract includes those portions of the digestive tract that are derived from endoderm.
Identifier: GO:0061031
Parent terms: is a digestive tract morphogenesis
Aspect: biological process

Genes whose perturbation gives this phenotype (1):
- apc (APC regulator of WNT signaling pathway): (disrupted) apc<hu745/hu745> ZDB-PUB-090422-15
